Organism: Sus scrofa
Source: Gene Ontology annotations
Aspect: biological process
Evidence codes: ISS sequence or structural similarity

Genes annotated directly (1):
- SOX9 (SRY-box transcription factor 9): involved in, ISS

Further genes annotated to more specific terms (3):
- NRL (neural retina leucine zipper)
- SAMD7 (sterile alpha motif domain containing 7)
- RP1

GO term: retinal rod cell differentiation
The process in which a relatively unspecialized cell acquires the specialized features of a retinal rod cell.
Identifier: GO:0060221
Parent terms: is a camera-type eye photoreceptor cell differentiation
Child terms with annotated genes: retinal rod cell development (3)
